Organism: Mus musculus
Source: Alliance of Genome Resources disease annotations
Evidence codes: IEA electronic annotation

Associated genes (1):
- Nog (noggin): implicated via orthology, IEA based on NOG (Hsa)

Disease: tarsal-carpal coalition syndrome
A dysostosis that is characterized by fusion of the carpals, tarsals, and phalanges, short first metacarpals causing brachydactyly; and humeroradial fusion.
Identifier: DOID:0050789
Synonyms: NOG-related symphalangism spectrum disorder; TCC
Parent terms: is a autosomal dominant disease; is a syndactyly; is a synostosis; is a ankylosis; is a auditory system disease; is a Congenital Foot Deformities; is a Congenital Hand Deformities; is a hyperopia
